Organism: Mus musculus
Source: CellMarker 2.0
Tissue: Mandibular alveolar bone
Condition: normal

Marker genes (1):
- Klrd1 (killer cell lectin-like receptor, subfamily D, member 1): experiment (PMID 33723232)

Cell type: Natural killer cell, Mandibular alveolar bone
Cell Ontology: CL:0000623
Papers: Mapping the immune microenvironment for mandibular alveolar bone homeostasis at single-cell resolution. Bone research 2021 (PMID 33723232)
